b-cell lymphoma cell
Homo sapiens, Harmonizome dataset TISSUES Curated Tissue Protein Expression Evidence Scores

A cell of a group of heterogeneous lymphoid tumors generally expressing one or more B-cell antigens or representing malignant transformations of B-lymphocytes. (BRENDA Tissue and Enzyme Source Ontology, BTO_0001690)

Set type: tissue
Association: protein-tissue associations by integrating evidence from manual literature curation
Measurement: association by literature curation

Genes (139):
ACSL1, ACTB, ACTG1, ACTL8, ADA, ALYREF, ANP32A, ARL8B, ATP5F1A, ATP5F1B, CANX, CAPNS1, CCT2, CCT4, CCT8, CD180, CD74, CFL1, CISD2, CLIC1, COA3, CSE1L, CYFIP1, DAD1, DNAAF5,
DNAJC19, EEF1A1, EEF1D, EEF1G, EMC3, ESYT1, FANCI, FARSA, FASN, FCRLA, FIS1, GAPT, GCN1, GNB1, GPI, H4C1, H4C11, H4C12, H4C13, H4C14, H4C15, H4C16, H4C2, H4C3, H4C4,
H4C5, H4C6, H4C8, H4C9, HCLS1, HNRNPF, HSD17B12, HSPD1, HSPE1, IMMT, IPO4, IPO9, IRAG2, KHSRP, KPNB1, LAMTOR1, LDHA, LDHB, LRPPRC, MAPRE1, MLEC, MTCH2, MYL6, NAA38, NFATC1,
NPM1, NPM3, NTMT1, PA2G4, PABPN1, PAICS, PCYOX1, PDIA6, PHB1, PHGDH, PKM, POLR2H, POU2F1, POU2F2, PSMD11, PSMD5, PSME2, RAB11A, RAB11B, RAB14, RAB1B, RAB21, RACK1, RBBP4, RPS24,
RPS5, RPSA, SARNP, SCP2, SERBP1, SF3A3, SFXN1, SLC25A11, SLC25A4, SLC25A5, SLC25A6, SLC3A2, SLC7A1, SNRPA, SRSF2, STIP1, STOML2, SYNGR2, TIMM50, TMED9, TMEM254, TNFRSF13C, TOMM22, TPM3, TPP2,
U2AF1, ULBP1, VAMP7, VDAC1, VDAC2, WBP1L, XPO1, XPO5, XPO7, XPOT, YARS1, YWHAE, YWHAQ, YWHAZ
